snRNP binding (GO:0070990)
Mus musculus, miEAA, GO Annotations indirect mature

microRNAs (7):
mmu-miR-129-1-3p, mmu-miR-129-2-3p, mmu-miR-335-3p, mmu-miR-5120, mmu-miR-1896, mmu-miR-1892, mmu-miR-3961
